# positive regulation of peptidyl-serine phosphorylation

Organism: Bos taurus
Source: Gene Ontology annotations
Aspect: biological process
Evidence codes: ISS sequence or structural similarity

Any process that activates or increases the frequency, rate or extent of the phosphorylation of peptidyl-serine.

Genes annotated directly (2):
- CREBL2 (cAMP responsive element binding protein like 2): involved in, ISS
- MAD2L2 (mitotic arrest deficient 2 like 2): involved in, ISS

Identifier: GO:0033138
Parent terms: is a positive regulation of protein phosphorylation; is a regulation of peptidyl-serine phosphorylation
Regulates: positively regulates peptidyl-serine phosphorylation
